GO term: renal phosphate excretion
Species: Canis lupus familiaris
Database: Gene Ontology annotations
Description: The elimination of phosphate ions from peritubular capillaries (or surrounding hemolymph in invertebrates) into the renal tubules to be incorporated subsequently into the urine.
Identifier: GO:0044722
Synonyms: renal phosphate ion excretion
Parent terms: is a renal tubular secretion
Aspect: biological process
Evidence codes: IEA electronic annotation

Genes annotated directly (1):
- GNAS (GNAS complex locus): involved in, IEA
